# GOBP_POSITIVE_REGULATION_OF_MAPK_CASCADE

Organism: Homo sapiens
Source: MSigDB 2026.2.Hs, GO biological process

positive regulation of MAPK cascade

Members (424):
NOTCH2 AGER IL1R1 EPGN VEGFA MIF AKAP12 KSR1 ADAM9 CIB1 PIK3R5 RAF1 ARRB2 LRRK2 PLA2G1B WNT7A GAREM1 HGF IL1RAP EZH2 PIK3CG XIAP DDT PJA2 OSM
GPNMB GRM5 IL6R OR2AT4 ACKR3 ITGB3 MAP2K1 PRKCA PTK2B LPAR1 SOD1 NPY5R MOS GPR37 MAP3K11 IL6ST DUSP15 ACTA2 BMP4 IGF1R IGFBP6 GPBAR1 TNFRSF19 PRMT1 FSHR
BMP2 DAB2IP ITGA1 ARL6IP5 ZC3H12A TNFRSF11A DVL2 FGA EDN1 NOX4 PDCD10 GDF6 TLR6 CCR7 S100A7 LAPTM5 MST1R ABCA7 ERP29 CRKL FERMT2 TNIK OPRK1 GADD45A MIR519D
CX3CL1 BCAR3 CFLAR NECAB2 JCAD GDF15 PLCB1 ADRA2C SLCO3A1 MIR27A SDCBP FCGR2B FZD7 FFAR4 CD74 FGF16 MAPKBP1 EGF EDN3 MTURN RET JAK2 AVPI1 NTRK1 ROBO1
DUSP19 PIK3R6 MBIP WNT16 HAND2 LILRA5 APELA NRXN1 ZNF622 IGF2 SPRY2 PDE8A ALOX15 ADAM8 MAP4K2 GPR37L1 CD27 MIRLET7B RELL2 CXCL17 IAPP NPSR1 NTRK3 FGF6 NTRK2
PLA2G2A FGF4 HMGB1 MADD PTPRC KIT PRXL2C CD81 IL11RA GHR NRG1 FCRL3 SRC CSF1R RASSF2 SPHK1 SH3RF3 DNAJC27 DHX33 THBS1 TAOK1 DRD4 INS MIR181A2 CARD9
LYN CCL19 HTR2B ELANE DDR2 NPNT MAP3K4 FGF22 TGFB1 TMEM219 TGFB2 EGFR NGF FZD10 ALOX12B CASR TNFSF11 MIR181D PDGFD ADRA1A TREM2 BMPER PELI2 FLT4 LGALS9
TIPE3 MIR24-1 F2R SHC1 BIRC8 RYK NR2C2 PHB1 P2RY1 PTPN22 MAP3K7 LAT SASH1 IL2RB RASGRP1 MAP3K10 FGG RAPGEF2 DSTYK CCDC88C KLHDC10 PDE8B LEP TGFA IL27RA
GADD45B EDA2R VEGFB MINK1 NDRG4 PDGFRB MAPK8IP3 LAMTOR1 EIF2AK2 RAP1A IL2RG BIRC7 ARHGAP8 FGFR2 CD40 FGF8 GPR183 CHI3L1 FBXW7 MAPK8IP1 PLA2G5 SEMA7A GPR55 INSR FGF17
MAP2K7 NAMPT PPIA ARRB1 MIR92A1 S100A12 TAOK3 MFHAS1 FPR2 NEK10 IL27 GH1 NPS FGF18 PLCG2 KDR DKK1 ADRA2B TEK FGF23 HAVCR2 NODAL HIPK2 IL34 CCL21
GRM4 ROCK2 PDGFA ADRB2 TENM1 FGF1 INAVA MARCO PYCARD ALKAL2 PTPN11 ADCYAP1 FGF19 SH3RF1 DUSP22 KRAS RIT2 EPHA4 MIR126 SEMA4C TPD52L1 DENND2B GADD45G ADRA2A GNAI2
FGF2 PTPRJ DVL3 MIR23A MAP3K12 IL11 MIR181B1 SCIMP AXIN1 GAS6 NELFE FGF5 TRAF7 HTR2C IL15 DRD2 AKAP13 MAPK3 ADRB3 GCG MAP4K1 NAIP FLT3 HRAS FGF10
PTPN1 HTR2A SH3RF2 CD36 LTBR CHRNA7 MID1 TAOK2 PRKCZ C5AR1 CCR1 BRAF NRP1 PRKD2 FGFR4 SOX2 SEMA3A RELL1 TLR9 EDAR ROCK1 AVPR1B ADORA2A TRIM5 UNC5CL
GSDME NKD1 MYDGF TRAF2 FGF3 GHRL INHBA RASGRF1 NOTCH1 PDGFB WNT4 CLEC7A TLR3 OPRM1 DSC2 NRK PECAM1 F2RL1 IL1A STK25 TRAF6 ANGPT1 ICAM1 CCL3 RIPK1
GCNT2 CARTPT SERPINF2 P2RY6 CD44 FGF20 MC5R GPER1 PHB2 SPI1 TBX1 PDGFC IGF1 ERN2 FLT1 SLAMF1 EPO GRM1 TNF NPY MYOC RAMP3 FGB ADORA1 MAP3K5
EPHA8 CRIPTO GFRAL IL6 CRK APOE ERBB4 THPO MAPK8IP2 FGF21 FGF9 ERBB2 MT3 IL13 TIRAP IL26 EBI3 NOD2 IL13RA2 APP STK39 MIR21 GLIPR2 IL15RA CAV2
WNT7B MIR27B WWC1 WNT5A FGFR1 IQGAP1 LIF ALKAL1 CRACR2A FGFR3 FGF7 IL1B ADRA1B CALCR SLC30A10 TRAF4 NTF3 CCN2 PDGFRA MEF2C TRPV4 ERN1 ERBB3 RNF13

Exact source: GO:0043410
